# TG(18:2(9Z,12Z)/18:0/18:2(9Z,12Z))

Organism: Homo sapiens
Source: Harmonizome dataset HMDB Metabolites of Enzymes
Set type: metabolite
Association: protein-metabolite associations by manual literature curation
Measurement: association by literature curation

Genes (34):
- APOA1 (apolipoprotein A1)
- APOA4 (apolipoprotein A4)
- APOA5 (apolipoprotein A5)
- APOB (apolipoprotein B)
- APOC3 (apolipoprotein C3)
- APOE (apolipoprotein E)
- CD36 (CD36 molecule (CD36 blood group))
- CEL (carboxyl ester lipase)
- CES1 (carboxylesterase 1)
- CETP (cholesteryl ester transfer protein)
- CPT1A (carnitine palmitoyltransferase 1A)
- CPT1B (carnitine palmitoyltransferase 1B)
- CPT2 (carnitine palmitoyltransferase 2)
- DGAT1 (diacylglycerol O-acyltransferase 1)
- DGAT2 (diacylglycerol O-acyltransferase 2)
- LIPA (lipase A, lysosomal acid type)
- LIPC (lipase C, hepatic type)
- LIPE (lipase E, hormone sensitive type)
- LIPF (lipase F, gastric type)
- LIPG (lipase G, endothelial type)
- LPL (lipoprotein lipase)
- MGLL (monoglyceride lipase)
- MOGAT1 (monoacylglycerol O-acyltransferase 1)
- MOGAT2 (monoacylglycerol O-acyltransferase 2)
- MOGAT3 (monoacylglycerol O-acyltransferase 3)
- MTTP (microsomal triglyceride transfer protein)
- P4HB (prolyl 4-hydroxylase subunit beta)
- PLB1 (phospholipase B1)
- PNLIP (pancreatic lipase)
- PNLIPRP1 (pancreatic lipase related protein 1)
- PNLIPRP2 (pancreatic lipase related protein 2 (gene/pseudogene))
- PNPLA3 (patatin like domain 3, 1-acylglycerol-3-phosphate O-acyltransferase)
- PNPLA4 (patatin like domain 4, phospholipase and triacylglycerol lipase)
- SLC27A1 (solute carrier family 27 member 1)

Link: http://www.hmdb.ca/metabolites/HMDB52441
